microRNA: hsa-miR-424
Species: Homo sapiens
Database: miRecords validated targets

Validated targets (10):
- NFIA (nuclear factor I A): PMID 18056638
- CCND3 (cyclin D3): PMID 18701644
- CCND1 (cyclin D1): PMID 18701644
- CCNE1 (cyclin E1): PMID 18701644
- CDK6 (cyclin dependent kinase 6): PMID 18701644
- MAP2K1 (mitogen-activated protein kinase kinase 1): PMID 20065103
- VEGFA (vascular endothelial growth factor A): PMID 21885851
- PLAG1 (PLAG1 zinc finger): PMID 19692702
- FGFR1 (fibroblast growth factor receptor 1): PMID 20065103, 21885851
- KDR (kinase insert domain receptor): PMID 21885851
